Gene list: 17210724-Table1
Species: Homo sapiens
Database: Harmonizome dataset GeneSigDB Published Gene Signatures
Study: PMID:17210724
Link: http://genesigdb.org/genesigdb/signaturedetail.jsp?signatureId=17210724-Table1
Set type: PubMedID
Association: gene-PubMedID associations by PubMedID of publication reporting gene signature
Measurement: association by data aggregation

Genes (18):
- TRAPPC2L (trafficking protein particle complex subunit 2L)
- COX4I1 (cytochrome c oxidase subunit 4I1)
- CHMP1A (charged multivesicular body protein 1A)
- FBXO31 (F-box protein 31)
- EMC8 (ER membrane protein complex subunit 8)
- MAP1LC3B2 (microtubule associated protein 1 light chain 3 beta 2)
- MEAK7 (MTOR associated protein MEAK7)
- GALNS (galactosamine (N-acetyl)-6-sulfatase)
- KIAA0513 (KIAA0513)
- SPG7 (SPG7 matrix AAA peptidase subunit, paraplegin)
- SLC7A5 (solute carrier family 7 member 5)
- ZCCHC14 (zinc finger CCHC-type containing 14)
- USP10 (ubiquitin specific peptidase 10)
- MBTPS1 (membrane bound transcription factor peptidase, site 1)
- APRT (adenine phosphoribosyltransferase)
- ZDHHC7 (zDHHC palmitoyltransferase 7)
- ANKRD11 (ankyrin repeat domain 11)
- TCF25 (TCF25 ribosome quality control complex subunit)
